GO term: lactose:proton symporter activity
Species: Escherichia coli K-12
Database: Gene Ontology annotations
Description: Enables the transfer of a solute or solutes from one side of a membrane to the other according to the reaction: lactose(out) + H+(out) = lactose(in) + H+(in).
Identifier: GO:0015528
Synonyms: lactose:hydrogen symporter activity
Parent terms: is a carbohydrate:proton symporter activity; is a lactose transmembrane transporter activity
Aspect: molecular function
Evidence codes: IBA biological aspect of ancestor; IDA direct assay; IMP mutant phenotype

Genes annotated directly (2):
- hcaT (putative 3-phenylpropionate transporter): enables, IBA
- lacY (lactose permease): enables, IDA PMID:3520229; IMP PMID:3922794; IDA PMID:7028742; IBA
